microRNA set: cellular response to molecule of fungal origin (GO:0071226)
Species: Rattus norvegicus
Database: miEAA, GO Annotations indirect mature

microRNAs (1):
- rno-miR-542-3p
